Term: dilated cardiomyopathy 3B
Species: Homo sapiens
Database: DISEASES (Jensen lab), knowledge channel; confidence from 1 to 5
Description: A dilated cardiomyopathy that has material basis in mutation in the dystrophin (DMD) gene encoding dystrophin on chromosome Xp21.
Identifier: DOID:0110461
Synonyms: CARDIOMYOPATHY, DILATED, X-LINKED; CMD3B; DMD-associated dilated cardiomyopathy; DMD-related dilated cardiomyopathy; XLCM; X-LINKED CARDIOMYOPATHIES
Parent terms: is a X-linked monogenic disease; is a dilated cardiomyopathy

Genes annotated directly (1):
- DMD (dystrophin): confidence 5, MedlinePlus
